biliary tract benign neoplasm
Rattus norvegicus, Rat Genome Database disease ontology annotations

A hepatobiliary benign neoplasm located in the biliary tract.

Identifier: DOID:0050625
Synonyms: biliary tract neoplasms; extrahepatic bile duct neoplasm; neoplasm of extrahepatic bile ducts; tumor of the extrahepatic bile duct
Parent terms: is a hepatobiliary benign neoplasm; is a biliary tract disease
Child terms with annotated genes: common bile duct neoplasm (8); Bile Duct Neoplasms (2351)
Further genes annotated only to more specific terms: 2339
Evidence codes: ISO sequence orthology

Genes annotated directly (14):
- Ctps1 (CTP synthase 1): ISO PMID:12819026
- Il4 (interleukin 4): ISO PMID:18798553
- Muc5ac (mucin 5AC, oligomeric mucus/gel-forming): disease progression, ISO PMID:18475301
- Alb (albumin): disease progression, ISO PMID:20358256
- Elf3 (E74 like ETS transcription factor 3): ISO from CTD PMID:26258846
- Prkacb (protein kinase cAMP-activated catalytic subunit beta): ISO from CTD PMID:26258846
- Faslg (Fas ligand): ISO PMID:15138553; ISO PMID:15287856
- Fgfr2 (fibroblast growth factor receptor 2): ISO from CTD PMID:40307985
- Mtap (methylthioadenosine phosphorylase): ISO PMID:16373701
- Muc4 (mucin 4, cell surface associated): ISO PMID:18475301
- Muc1 (mucin 1, cell surface associated): ISO PMID:19129927
- Il6 (interleukin 6): ISO PMID:18159174
- Mdm2 (MDM2 proto-oncogene): ISO PMID:16505435
- Hgf (hepatocyte growth factor): ISO PMID:12819026
